# RFX5 (part 3 of 4)

Organism: Homo sapiens
Source: Harmonizome dataset ENCODE Transcription Factor Targets
Set type: transcription factor
Association: target gene-transcription factor associations by binding of transcription factor near transcription start site of gene
Measurement: transcription factor DNA-binding by ChIP-seq

regulatory factor X, 5 (influences HLA class II expression). A lack of MHC-II expression results in a severe immunodeficiency syndrome called MHC-II deficiency, or the bare lymphocyte syndrome (BLS; MIM 209920). At least 4 complementation groups have been identified in B-cell lines established from patients with BLS. The molecular defects in complementation groups B, C, and D all lead to a deficiency in RFX, a nuclear protein complex that binds to the X box of MHC-II promoters. The lack of RFX binding activity in complementation group C results from mutations in the RFX5 gene encoding the 75-kD subunit of RFX (Steimle et al., 1995). RFX5 is the fifth member of the growing family of DNA-binding proteins sharing a novel and highly characteristic DNA-binding domain called the RFX motif. Multiple alternatively spliced transcript variants have been found but the full-length natures of only two have been determined. [provided by RefSeq, Jul 2008] (NCBI Entrez Gene Database, 5993)

Genes, continued:
FBXW4 LOC646862 PLXDC1 HIBADH MPZL1 GSDMC MIR200C CUTC PBX1 DHRS7B MAFF MOSPD1 MARS1 NDUFB11 PTBP1 SLC1A1 GSTA4 POLR1D CELF6 AFG3L2 HOXC6 PERP RDH11 PDS5B EEF1G
LOC389705 LINC02870 EMD POGLUT3 CIAO2A PEX1 HOXD11 NUDT19 ENHO PPM1D ATP5IF1 HSPB3 PLPP6 FOXO4 ANKRD23 GMPPA COA3 HELZ2 POGZ YJU2 RAB3GAP2 MIR4540 DUSP7 KDM5A MIR3650
CEP19 CCL26 POLR1G TMEM268 MCF2L-AS1 KBTBD11 PRCD MRPL46 DEXI NCAM1 CD300A ERN1 LHPP AGK RNU4ATAC MIR4657 CHEK2 EXD1 PRRG2 RALA CCDC170 LARGE1 SAMD13 MIER2 KMT2A
ADAMTS6 ERG28 NUCB2 ETFRF1 RCN1 MIR3656 RPL3 CTDP1 MET PAF1 GPR22 PXMP4 PROCA1 EPHA10 BCL10 RTBDN EIF3D RAB39A EMC9 OR10A6 RNPEPL1 RTL8C PPP1R13L OAT ASH1L
KAT2A PEX13 CUL7 PRSS36 POLR3G OAS2 RUSC1-AS1 ERLIN1 MIR4443 DNER HSP90AA1 METTL22 NCLN PLCB3 MUL1 PON3 CCDC69 CNN2 SLC13A5 CBX8 AIFM1 DPYD RAB19 FZD1 METTL4
FMO5 SEC22A MRPL28 FPR3 NOC3L PCNA CYBC1 METTL1 RRH COPS7A ATP7A NFXL1 ELP4 HUS1 NUDT7 RYBP NUP88 MFSD2A SERPINH1 MT1E CYP2R1 RAPGEFL1 RAB28 MCRIP1 GPC5
CNNM4 LRCH3 SAMD11 CCDC88C CLDN4 DNAAF3 IL27 AHI1 MORF4L2 SH3YL1 QRICH1 SAFB MIR3175 PPM1N BOK-AS1 MTUS1 LOC642852 DIMT1 FYCO1 GALM LIMK1 C4BPB LINC02817 SH3BGRL2 GGACT
NBEAL2 CKAP5 IL20 AP2S1 H3C7 CYP4F8 RBM12B PPP6R2 RBX1 PRSS30P NMRAL1 B2M PGM2L1 MOB3A NT5M PALMD METTL21A MIR3648-1 LTO1 LOC100289511 FBXO34 AAR2 CNDP2 G3BP2 LINC01465
ACADM IFIT3 S100A10 MRPL37 COA5 GGNBP2 ADSS1 BNIP3 DCAF17 IMP3 SLC15A3 IVD GPC6 PFDN5 PRR14 NOTCH2 GNA13 IFT81 RAB3A MAN2B2 FBXO6 PXN ABHD10 ME2 PPM1H
CDC42SE1 C5orf15 ASCC2 CPNE2 MIR663A LOH12CR2 FGFBP2 CCDC32 MIR601 MIR153-1 PLEKHH3 ATG2B IL11RA DBI MARK3 HR ELMO3 MIR1185-1 ARSG MIR4289 RNPEP H2BC9 PROX1 DUSP9 NAT8
HNRNPC ILKAP ALOX12 DHRS1 FGF14-IT1 GMEB2 LEFTY1 EPC1 AMDHD2 DENND1A C11orf68 MOV10 PRKD2 LIG4 APPL1 GPR150 NUDT13 JPH1 BPNT1 RCOR3 LOC100507600 GATA3 CEP95 SBK1 LOC100499489
FAM8A1 TSLIG3C LINC00229 PHOSPHO2 SIX5 ATN1 MRPL23 DDX60 ASPH HTR7 MAPT RTP4 ADAMTS19 KCTD8 FRYL ARB2A MIR192 NCBP2 HIP1 NLGN2 CCDC163 RNF121 LNPEP BBS2 DHX35
CCNH SEC24D RNF19A EID2B FLACC1 HMGB2 LYRM4 PEG3-AS1 PPIL6 GCNT2 HDAC1 H3C10 SHPK BAG1 MYL4 MIR4664 B3GALT4 MED12 OSBPL1A PRDM10-DT EIF4G2 SERPINB5 AKAP1 LINC00339 BSN
AMACR WASHC2C H2BC11 CNTN3 ADAT2 ERF ERCC6L2 MVB12B SF3B5 MAP3K1 CDC5L DRC9 RELL2 HEXIM2 CCDC110 MCM8 ELOVL7 SH3BP1 ANAPC7 ACTN3 NBPF15 DGKA MIR145 ARPIN-AP3S2 GRINA
SENP3 ALG13 B3GNT2 LIN37 MSC AKAP9 ERI2 LOC200726 CMTM3 CTSZ NFKBIZ CPAP AKAP7 COPS7B SCYL1 PLSCR3 CD200 PRSS27 JAZF1-AS1 HOXA10 CRACR2A SETD6 ACBD7 KDM4C H3-3B
OR52D1 MIR4526 PCNX1 CLASP1 PLN SLC12A7 AK3 MOSPD2 PLD5 CLSPN C3 LYN IL32 ACTB SACK1B ABCF2 RRP9 HAP1 DNAJC18 HTRA2 ADNP LOC100130992 MTREX PACSIN3 BTBD19
KLC2 GH1 DNAJC2 MAPK12 CALB2 PNPLA4 S100A2 DEPP1 MAP4K4 CAD MANEAL LINC00222 LOC728084 KCTD6 SALL2 MIR1250 GSN SCGN PCDH17 HOXD8 RAD9B PUS3 GLB1L BPIFB6 PLTP
HVCN1 CREG1 CPSF4L FOSB LEMD3 EXOSC6 LRP6 NT5DC2 COG4 PPP1R7 KDM3B LTBP3 MLST8 CNBP RIF1 GPX1 GALE GANC PDC IRS2 EFCAB14 PFDN1 CARNMT1 CARHSP1 LOC100130880
NTS MCEE MIR3199-2 PRR15 MEX3A C2orf69 PI4K2A MIR1229 EXO5 NR4A1 NME1 DVL3 OR4K1 MCCC1 ARL6 PLA2G12B RBM20 CEP72 ASB3 C22orf39 MIR1470 H19 RPS2 CMC4 PTN
PURB CENPS-CORT RNF7 MTSS2 CDHR2 AMMECR1L ASPNAT DPY19L2P3 LINC02913 MAPKAP1 GRHL1 SCAND1 SCARB1 ECI1 FABP9 RPL13 RRP15 ERGIC1 CSTB ASAP1 INCA1 DNAAF9 MIR639 LOC285627 NPC1
MEPCE ITM2A CCDC86 GHR HIF1AN HPSE HPSE2 ATP6V0D1 MFNG SENP3-EIF4A1 BMPR1A MON2 CHML DGKH COXFA4L2 GRM3 DCK CCNYL1 LOC100506844 PYGO2 ART5 CHURC1-FNTB LAMC1 GOPC ANKRD49
INPP5D MIR4470 HABP4 IGFBP3 PRECSIT HES1 EFNA4 AAMP EVI5 DAPK1 NR5A2 SEL1L3 CEP83 KPNA7 POP5 PVR MBD1 MIR199B CRYZL1 AHNAK EXOSC2 RPL14 CIMIP5 LOC727896 CAP1
MCUB FAM24A RNF166 KIAA0586 CPSF6 KCNH6 APOC1 KHDC1 RANBP3L EREG CTBS MRPL13 LRRK1 KIF14 MIR4734 PLRG1 E2F7 NDUFS1 PLEKHF2 COX7C RBMS1 HOXB6 SANBR ATXN7 ABRAXAS2
CDCA8 POP1 COL1A1 MAFB PTCH2 PPM1G RSBN1L GTF2H1 AHCTF1 LRRC23 IFI27L1 CYSLTR1 JADE1 DHTKD1 ASGR2 PLCB4 SIDT1 GFI1B COTL1 EPHB1 HELT ECE1 POLR2G ADGRF4 COL6A4P1
CEMIP DOK6 FUS KLHDC2 LRFN5 DUSP11 EEF2K HPCA NPL CNOT6 KBTBD7 CCDC122 MIR4513 CASP6 BMP3 GNB1 LOC646938 CD74 EEF1A2 MIMT1 UQCC6 HTRA3 KCTD21 BABAM2 MYCBP
MAPK9 NDUFA10 PREB RALGAPA1 OTUD5 NAMPT PSMA4 ERMAP DENND5A CCPG1 DEMA1 HDAC4 CTNNA2 ARHGAP27 SCHIP1 NOVA1 RPL6 LINC00471 LOC339874 MIR3202-2 RPS6KB1 MEIOC MRPL49 HMGN1 HPF1
ANAPC11 INKA1 MIR215 NMT1 CHN1 BRAF GTF2IRD2 PTPMT1 UTP25 KCNIP3 IER3 SDHAF3 COA7 RAB39B LRRC41 RANBP3 BET1 PPAN-P2RY11 KLHL6 ACD PRICKLE2 MED19 CYP2U1 MAPK8IP3 FOXRED2
AKIRIN1 RASSF10 CASKIN1 MYO10 CAPN5 BORCS6 NSA2 HIVEP1 PLA1A PDGFC RHOH RASSF3 LOC283922 LOC100507564 AFDN RGL3 AURKAIP1 MIR181A2HG DESI2 GLRA1 ARPC4-TTLL3 LOC148413 FRRS1 RPUSD3 IL10RB
IZUMO1 HAS3 CR1L LOC643923 PPFIA1 HNRNPU MIR4727 PRNP REV3L GAB1 RPL31 LOC100134868 ITSN1 ATP6V1G2 CFAP91 GAB3 ITGA2 PEG10 PIH1D2 IRF7 H4C3 AQP7 PYDC1 LDHD CASKIN2
MIR30A IFT57 PHF14 FBXO36 CTTNBP2 EME1 LOC100507373 NCKAP1L SGSM2 BMPR2 GATC HSPD1 KRTAP10-4 PPP2R3C MIR4434 GIPR NIBAN1 SKAP2 MESTIT1 AFG1L SELENOF ENC1 DUSP10 NUDCD3 HOXC11
PDCD6 SH3BGRL3 CHERP PILRA BLOC1S5 NEDD8 NRSN2 CYB5R1 CAMTA1 FBXO4 DDX41 C1orf216 FNIP2 CAMP RPL24 GOLGA8A KSR1 C1orf159 IER5 PARN NOL12 DTL MRPL36 FAM86EP MTNAP1
NDUFA9 PDGFRB CPSF4 EIF5A2 AKAP13 CHMP4A RANBP6 MISO1 GREM1 EFNA5 CCDC71L SARAF BTN3A3 MIR21 SGF29 NPHP1 CLCN7 LZTS3 MAD1L1 HIPK2 LAMB1 ADAMTS1 FREM1 VCF2 CYRIB
GTF2H2C EPDR1 GPN1 HLA-DRB5 NEDD1 NEK11 MFAP3L MST1R RIBC2 LRP11 PCOLCE2 P2RY8 ANXA7 CCDC85B F3 PABIR3 FRAS1 NEXN EPHB4 MIR449A GLG1 AIMP1 KLHL20 GPCPD1 CPS1
FAM50B MARCHF8 DMTN FH MEF2A NR2C2AP ZNF473CR ADCK5 CCP110 KNTC1 IMMP2L IMPDH2 ARIH2OS POU3F1 B4GALT1 MIR638 RAI1 RNASE7 RAP1B MB LINC00313 CAPSL LINC01816 SLIRP-OT1 MARCHF3
MAPRE1 OSCAR FAM78A GABARAP CERS6 NGLY1 PKP4 ERVK13-1 NUP35 UQCC4 DDX19A ECE2 HYCC1 DERA RBBP5 RNASEL NDUFA12 PXT1 SEMA3F DGKK ACAP2 DCPH1 H2AC18 ETF1 ADORA2B
GUSBP1 H4C13 TWNK MIR19A HOMEZ ANO10 IGSF3 RABEP1 POLDIP3 MAN1A1 MYO1D ITFG1 CHST2 RTL6 MIR1915 PRKD1 DENND6B AMOTL1 OR52N2 LOC100506023 AANAT POLR3H AQP11 HSDL2 FIMP1
IL4 METTL5 NFAT5 SELENOW LINGO1 ETNPPL ATOSA ABCB4 MCU CDC40 PILRB ADGRG6 APOC3 SEL1L DIDO1 MKRN3 BUB1B MS4A4A PARM1 EIF4G3 NFX1 COX17 SDHAF4 LSM14A SDC2
DDX42 RPUSD4 MIR3158-1 EEPD1 MAML1 JADE3 RASD1 COMMD3 SCP2 SDC1 NELFA AGA CYP4V2 GLOD4 PAN2 SPINDOC LGALS1 MNAT1 MIR4779 PCGF1 RPL36A FPGT ARG1 ACTC1 PSMD11
ABCC11 GJC1 NKAPP1 FCGR2A ITPK1-AS1 PIM2 ALS2 DACT3 NEK3 RBM47 MEX3C FAM13B GPATCH8 MIR22 POLR2H CYP11A1 HTRA1 RPL21 CASD1 DRAM2 EXD3 IL6 QTRT1 RYK MOK
MUS81 MIR146B LOC388553 PTPA BAG4 HMCES FOXA1 RNF122 PODXL LOC100506804 RIOK2 ENKUR SFMBT2 TMT1B NUP188 LACC1 RAD21-AS1 NHLRC1 LOC400655 NARF MAP6D1 CFAP206 DDX17 GDPD5 ITPR1
HPS6 CEBPZ MCM7 SLC16A6 HBD BTG3 SNU13 SCRIB PIK3IP1 CYTIP FOXE1 MSMO1 GABPB1-IT1 LRP1 RUBCN CGGBP1 DYNC1LI2 FKSG29 DNAJC10 SERTAD4 ERO1B EML4 MIR4754 NBL1 HAUS1
PPARG CACFD1 LOC100287944 SEMA4B MYCBPAP PDK2 AP4S1 ANXA2 PTGER3 GSTCD RBM4B FUBP1 CDC7 CCDC13 GPR137B MIR1915HG FDPS HBQ1 NOSIP ARSK LIPT2 DARS2 HSCB PCM1 CEPT1
PHYHD1 BEX3 AP4M1 ADAMTS15 FHIP1B JCHAIN MIR4692 SERPINA10 COA8 QDPR IGFBP1 PRSS35 EXD2 MIXL1 BSDC1 HCRT ABHD5 C4BPA MIR148B LOC100506801 SLC16A5 MIR4500HG GCC2 BMP1 ASCL2
RER1 PTPRCAP RTP2 MESD ARID4B ZBED8L NCDN DYNLT1 RNF168 ID4 DDX3X LRAT LPAR2 EPPK1 PLXNB3 MMP17 MRPL10 FUT4 GTF2B RPL15 KIAA0232 HADHA CREB3L1 RPL22L1 RYR1
RFC4 MISP MYPN ARPC3 CMBL RUVBL2 KATNAL1 CARD6 GPR37 PTPN2 PHF20L1 B4GALT4 PRLR RIC8B ATP8B1 POLD3 C15orf61 PSMA6 HES4 SCLT1 ABCD2 CDC73 LOC100286922 ATIC CPNE3
PKIB GDF5 ARID5A NFE2 FYN INAFM1 CYTH3 PALD1 EXTL1 MIR31HG RIOX1 RBBP7 ARF5 GALK2 CLPB CPSF3 ATP6V1B2 OXSR1 ALOX12P2 LCN2 SERINC1 EXOC4 HADH CDC42EP1 LOC100129917
ROCK1 SEMA4A HLTF MYH7B DGCR8 DCDC2B OSCP1 MME MIR4524A KCNJ18 AGAP1 CNNM3 PPM1B CIDEC DDX47 MOB2 ASB5 CTPS2 COMMD2 GUCY1B1 BLTP1 BBIP1 ADRB2 MAP3K21 MIR3622A
NIPSNAP3A APOBEC3B MAP4K2 DPY30 SEC16A ABRACL MAL2 PTPN9 LOC256880 NDP LOC100130301 KHDRBS1 HACL2 CNIH2 CLK2 DMXL1 NKAPD1 ACTR6 LIPH SESN2 CCDC90B KIF2A PRPSAP1 ARHGEF17 INVS
SERPINA13P KIAA0408 MIR210HG ENPP1 GSTM2 MYO9A PIM1 PHIP ANKS4B BECN1 HPS4 PHF23 LOC100507377 PPP4C CD2AP ATAD3A SHLD2 IRF1 ASB13 SGTB EFNA2 LRIF1 CNKSR3 PDCD2L ARHGAP5
ATP6V1G1 MSRB2 MAN1C1 ACAD10 TSLIG3A MIR1264 MRM2 GNB1L CRPPA MINPP1 PIGX APEX2 MRNIP INSRR SLF1 GTSF1 CCM2 MS4A6E LAT2 PTDSS1 CLRN3 RPL27 IGBP1 MIR4309 ITPKB
RBM25 OGFOD3 EEF1AKMT1 RGS12 ABCA15P ARRDC3 LRRC57 DLEC1 AHDC1 SARS2 SNORC FCHSD2 M1AP LSM11 LCORL PTTG1 SCARNA27 SCG5 EXOSC10 APEH OCLM ASAH1 MYDGF CXorf38 MIR4317
GPR160 HERC3 RBM17 OR2A2 LCAT ESRP2 PPP1R35 ACSL5 FBL GTPBP1 COX6A1 KLHL23 HSF2 RFX7 RPS6KC1 NUP62 RPA1 GRAMD2A BMAL1 CC2D2B NSUN4 CFAP263 ILF3 CLDND2 MRPL19
SETDB2 B3GNT1 EID3 ATRNL1 RBM41 PMS2P5 HNRNPDL NYAP1 PNN ATP2A2 CAPN14 LGI4 NOP10 AIPL1 CCR7 ELP1 LOC100506314 RASAL2 LIAT1 ANKRD46 ANKRD36 BTBD10 NDUFS8 MND1 POLR3D
PA2G4P4 GTPBP8 PCBD1 CDON OCLN NFATC1 CHST3 BAZ2A FAM204A KRABD3 R3HCC1 MRPL21 MTA2 RMC1 BLM PCDH9 BCL2L2 LIM2 CFL1 DTD1 IST1 FGG AP3M1 MKKS ALDOA
PYGL FERMT3 DNAH14 LOC100505478 RRP12 H1-5 RECQL NLRP14 ACP1 NLK IMPACT RTN4RL2 P4HTM ITGA1 MANBA KANSL2 NDUFAB1 FNDC4 LOC81691 CYTH1 MASP2 MIIP CACNA2D3 RCC1 LOC100132891
DNAJC7 NHEJ1 RPL7 RUMY4 VPS50 MIR942 GPX3 CXCR4 HMGB3 NME2 TMEM277P EXTL2 PFDN4 EIF1 NKX2-1 LOC100507346 ITGAE NDUFAF2 RPL12 NTPCR TASL HNRNPH3 MTHFD1 GUCY2EP PMFBP1
DSC2 ERAP1 FLJ25758 NUDT16L2P ATP6V0E2 CD6 HSPB1 LOC643542 MIR1908 GLE1 MAP4K5 PITHD1 SIRT3 PGRMC1 COL13A1 ROM1 DBF4B CRNDE GEN1 CUX1 LINC00482 RPE NQO1 C2CD4A BHLHE40
DDX60L DRAXIN ALDH2 ABAT MIR614 HLA-DQA1 NABP2 LARS1 NPTXR DTNB DMAC2 PFKP BORCS5 MAGI1 CREB3 LOC100270746 AS3MT CDCA2 EIF4A1 ROPN1L CD2BP2 IGFBP6 NUDT21 ICA1L PMS2P2
MAPKAPK3 LOC100287036 PATJ ACYP2 INTS7 PPM1M POLR2F ALDH5A1 AGMAT HSDL1 PLA2G6 CBX7 PXK BEND3 REX1BD CHRNA5 MAGOHB IER5L HERC6 CASP9 IPMK AP3D1 NMU C19orf53 PTPRD
ABHD17C BPESC1 HPDL NETO2 PDF RNF126 EN1 PSKH1 PGF SGCE NKIRAS1 CATSPER3 LMO1 PPIE SERPINE1 EFHD2 FRMD3 NAT14 CFAP57 CA9 BRD3OS ATP5PD PDE4B RALGPS1 ALMS1
RRAGD DNAJC3 RANBP2 PTP4A1 PVALEF PPP4R2 POT1 ANAPC13 HINT3 C8G ING4 PRSS33 C1QTNF5 PAFAH1B2 DOP1B CELA2B BTBD7 LINC01618 RNF144A NPAS4 RHBDD2 CISD3 PAH MX2 FAM111B
IQCC CMC2 PTH1R OR6Q1 GPX2 ACTL6A CNNM2 RELCH PGM3 CLIP2 MORC2 ORAI2 ADGRL1 GLA NSRP1 MIR578 CCDC97 ATG9A HMG20B MIR4795 NPEPPS DPAGT1 PDE7B MIR663B FAM222A
NDUFB3 KANSL3 PRR29 HNMT OR10G9 SF3B4 PRPF3 RPL18A NID2 CTDSP1 RABEP2 MRPS15 CIART APC2 CDK11B MUC2 NDFIP2 ID2 PANK3 GCLM PROC ATP6AP2 BASP1-AS1 CTSB FIG4
LMF2 OFD1 PEX2 PPP2CB CES1 RPL11 FIBP ITPKC ARHGAP19 MIR3917 RNF217-AS1 MAP2K2 SEMA4F NUMA1 KLLN BDNF PHLDB3 FBXO46 POLRMT H2AC14 MRE11 MUCL3 CRYL1 KCNMB4 LOXL4
GLT8D2 MIR2110 GAL3ST2 CELF1 QARS E2F3 FBXL5 B4GALT7 PCDHGC4 PTGES3 ARMCX3 LMTK1 DBNL EXOG SCARNA17 SLC13A4 KCNA1 PKP2 POC1B RPP38 CDKN1B OGT CCDC66 ALPP LOC100128398
FANCE KLHL13 RBPJ PCF11 SCARB2 PLEKHA8P1 PCCB CCDC9 CA13 GUCY2C CRYBG2 JMJD7-PLA2G4B MLLT1 HTR1E ACSM1 SC5D SCO1 C11orf21 ANKRD18B ANP32A RPRM MIR4733 MRPL1 KLHL26 CEP85L
SERINC5 GEMIN5 CCNB2 PATL2 ASAP3 MARVELD2 CDK3 CCND3 ERI3 NOTUM CSE1L HFM1 RAB1B FSCN3 FOXP2 PCDHA8 PHF10 CDK5 PRKDC E2F4 IGF1R S100P FAM177A1 PLPP7 LINC00111
PCDHB13 C7orf25 MRPL32 PLP2 C10orf88 RPL18 MIR365B MFN1 NHSL1-AS1 IRF6 CLDN2 PYROXD2 BICRAL COMMD3-BMI1 APH1A PNPT1 MIR2861 GPR78 SHB FOXJ3 NELFB CHAF1A ATXN7L3B LOC643770 DPH2
RIC8A DLX5 MRPS7 NUMB PLPBP DNAJC8 FAM111A PIGP CD83 DCAF15 FAM185A FAM222B EIF3G MIR4777 IL18RAP PPIEL RRP8 MIR4651 ACSS1 ACSF2 OGFRL1 IL20RB MIR449C FAHD2A ROGDI
CPT1A IRGM PSMC5 MPHOSPH10 PRKAG1 NSUN2 DICER1 DAZAP2 LOC153684 CHD3 AP5M1 INTS12 H2AC25 PBX4 ASB16-AS1 COL26A1 MTNR1A HMBOX1 GTPBP4 RNF145 EMX2 GMPS ENTR1 HEPACAM2 MIR1279
SIK1 MYL6B PPP1R14A LOC283299 RNF138 MIR148A GLYCTK MAT1A FBXO32 PLXNA2 IGF1 RARS2 P2RX7 ZNG1E CDKL4 PARP4 GTSE1-DT MORC2-AS1 BOLA1 MSTO2P GLS ITPK1 ARTN MED15 HIGD1C
CENPB MIR92A1 ATP6V1D CFLAR-AS1 JOSD2 NTHL1 MFRP C9orf85 PRMT1 NDUFAF6 NADK2 ALG2 RAB33B COX5A GAL3ST4 SEMA4C LOC155060 RRN3P1 KDM8 SLC18B1 HSD17B12 CYB5R4 MEIG1 GDPD3 CAPN2
AGFG1 SCRT1 C8orf44 PTPN14 EBNA1BP2 RNPC3 PSMB8 PDP2 BTN2A3P GTF2IRD1 FAM120C RPS19BP1 CRYGN ATG7 LRFN4 DEPDC7 MIR425 POMP NRXN1 DCBLD2 IER3IP1 PPP3CB DUSP12 OSBP2 PRKAG3
MIEF2 ABL1 LOC284080 NRM CFAP36 H2BC13 GAR1 NACC2 ACAA1 CSPG4 SDHAF1 IRAK1BP1 COMMD1 CISD2 RGMB GGH FBXO15 FBXL3 NFKBID LOC100131564 ATOH7 LOC100129361 KLHL24 AP2M1 IREB2
CUL4A PROZ FBXL19-AS1 CEP152 BCO1 AKAP8L SDCCAG8 H2BC14 GPRC5C NUDT17 HNRNPH1 PCNT CEP15 LOC646626 RABGGTB DIS3L MIR138-1 EPS8L1 FBXO44 NMT2 DERL2 CLMB GBP3 MIR143 MEIS1
GNAI3 ARAP2 MUTYH PCLAF DOCK4 COPS9 HIVEP2 EVPL FAM184A NEK4 MEST NRBP1 PLA2G15 BMP4 FLNA RNFT1 MAD2L1 LMO3 KDM5B CHTF8 IL17D DRC10 SEC22B KDM6B PUM1
CORO1C H2BC21 AVPI1 MAN2A1 ITGA3 MIR3912 SCML1 FASTKD2 ECSIT CD70 C4orf46 RACGAP1 PSMC4 KLHL22 BCL6 RAB40C MTO1 PCGF3 ACAD9 SFRP4 AARSD1 LRRIQ3 H2BC18 NCKAP5L PEAR1
PDE8A GALNS MIB2 EFEMP1 FAS C12orf75 RPS4X PPP2R2A CXADR LTN1 CPLANE1 ANKRD42 BTF3L4 NELFCD ANKMY2 RELB FUCA1 PTPRH CPEB2 ANGPTL8 SH3BGR LRRC1 FMN1 C16orf89 FAM221B
POM121C LOC284661 LYPLAL1 MDM4 ACOT8 MASP1 POFUT2 ANXA6 FAM220A ANXA3 MT1H MALSU1 RNF151 LY6K DHFR FAM53A PRSS21 HECTD1 SERTAD4-AS1 CARS2 L3HYPDH MIR4669 SEC11C EI24 RBM18
PMS2P4 SCARNA20 NME1-NME2 MAP2K7 CSNK1E PGAP1 CEP70 E2F1 IL23A CHM FOS MED22 IPPK PHF19 PSMD3 MRPL22 DSTN MSL2 HSPA1L MIR1292 CPTP MIR4690 PCNX4 LAMP1 CA2
GSDMD NHLRC3 GNG10 PDE3A DAG1 MKS1 GABRG1 DMC1 CUL9 GOLGA7 APBB1IP CRYZ CDC27 FANCF C19orf48P NCF4 ISY1-RAB43 NIM1K DPP8 BCL2L13 PPP1R42 L3MBTL3 COQ8A PNPLA8 BCLAF1
FBXW11 AQP5 HELB ME3 SIM2 SEMA5A SCARNA1 CCL1 DNAJC28 CD7 ID3 RFXAP IGF2R ABR AP3S2 H1-4 HSBP1 POFUT3 AMDHD1 CAMSAP2 GYG2P1 EPHB3 NT5DC3 SCN2A KCNQ5
MTCP1 DCAF5 ADCY6 ORMDL2 HOXC12 GEMIN2 GATAD1 LINC00526 DERL3 DUSP2 CBLN3 SCRN3 MMUT MIR1207 MTRF1L CTNNA3 SCARA5 AHSG HAPSTR1 SAMD12-AS1 HIRA LIME1 CEP44 LEO1 LINC02902
SESN3 P4HA1 MSI2 JAML LMLN MED1 CPE COLGALT1 CAMKV PPP5C MOGAT1 RPL23AP53 OSBPL7 IGSF8 HOXA1 ARF1 COX7A2L RSPH4A RIDA MIR9-3 CYB561A3 ITCH POLK BCAT2 PCK2
LMNTD1 MMS22L MARK2 LOXL3 CD302 ABCA5 LOC728024 FAM174C ATP6V1C2 APPL2 SFXN2 ABCE1 EHD3 NUP50 PDS5A CDKN1A AMER3 EIF4ENIF1 ITGAV RPL13AP5 CERS1 LRRC49 FAM76B SIRAL2 CAT
PPP1R3B NDUFS4 GOLM1 ARL6IP4 CHRNB2 DAZAP1 RRAGB RGS21 AIP CENPI RAB26 RPLP1 PRKCI DPF1 DUSP1 H4C16 RAD17 AHI1-DT PCNX3 CEP63 GPR15 GPR3 SLC14A2 ARAF IL12A
FTCDNL1 MSH3 PGM1 MIR4437 RNF141 CCDC148 DNAJC5B RBM45 OPHN1 DLG2 LTBP4 NUP214 CSDE1 FBXL14 RAPH1 LOC100130238 CHCHD1 NRP1 E2F6 OR2T11 MDM2 MAN2C1 PSMD2 LAMA5 IQCK
RRBP1 NAP1L5 FAM81B ALDH18A1 N4BP3 DUS2 FANCC MAP10 ELOF1 GOLM2 VCF1 ANKS3 FGD2 AKAP6 HMGN3 CDK13 GOLT1A KIAA0319L LSG1 ETNK2 FDXR NAA40 ETHE1 SGPL1 MTARC1
CHRD RARRES1 ITGB3BP NADK CASP3 MANF RIOK3 PIGK P4HA2 MIR1914 OR2T3 BAD CASS4 FZD4 BAHD1 CDKN2B APBB2 AASDH CREB5 PSD CFAP69 MAPRE2 RNF181 ABCA4 OR2A14
NOP9 CHMP6 CFAP73 COXFA4 MAP3K4 SLC71A3P NIBAN3 CYP4A22 GTSE1 C5orf22 RPAIN RDH14 DIPK2A CIAO2B RBM15 CXCR5 ANLN EWSAT1 ANGPTL5 GTF2H5 MIR4803 GLIPR1L1 LOC100507634 LDHB SKA3
ABCG8 COL27A1 KRT35 EXOC1 MAGI2-AS3 PPP4R1L EXOSC7 NOL6 CARD10 MIR4492 MOCOS ENOPH1 KBTBD8 CCAR2 CKLF FTSJ1 KIAA0825 HCFC1R1 LRRC26 OGG1 ARAP3 ARMCX5-GPRASP2 CYP1B1 RPA3 MRPL15
GON7 FASTKD3 CSNK1G3 LOC728613 FBXO7 RAB27B PLD6 CHAF1B PDE7A TSLIG3B SFTPA1 AGPAT2 PDPK1 RHEB ANAPC16 ALAD COX14 TMEM121B FOSL2 MIR3692 FLVCR1 MIR4534 CHDH DUSP28 ANKRD11
MTRFR AURKB ATP5ME LOC100630918 CTBP2 RANBP17 SIAH1 ABI1 LOC100507194 RAP2C BCCIP FBXO25 LAPTM4A LUC7L3 CNTD1 KLHL12 NUDT5 CORO7-PAM16 MIR1306 CNOT1 KIAA1958 ALG10B E2F8 PRDX1 KPTN
CHEK1 BTRC KCNJ4 ATXN7L1 PSMA1 RAC2 PRR5-ARHGAP8 BOC MIR1205 MIR3193 CDC42EP3 NASP DNAJA1 RHBG ABCC3 SDHC PLAUR PRMT5 BAP1 RBAK-RBAKDN MED8 C19orf73 MCM3AP PLEKHO2 CTC1
LSMEM1 OSBPL10 CCDC61 CLIC6 PET117 PIK3R3 IFNGR2 KRTAP10-12 NAT8B PLS3 FGF1 HJURP LOC100505782 DCUN1D2 KCNE2 FAM167A SEMA6B LINC03040 EYA3 KCND1 MSRB3 DCAF6 CRELD2 PREP BRD8
FAM218A LMAN2 LIN52 MIR34B CHURC1 LOC728743 REREP3 ANXA11 FNIP1 EXOC3L1 APOA2 EOGT GGT7 COX6C DNAJC1 SAE1 HCST PSMC1 DCTN4 GMDS HIF1A H4C1 OIP5 MIR4461 CCDC14
AGFG2 ENPP4 MLF2 ARHGEF11 HNRNPK RCN2 NUBP2 CX3CL1 PLEKHH2 DSCR9 PAFAH1B3 PLOD3 DGUOK CCDC42 SH3GLB2 PROS1 HBEGF NKAIN2 POU2F1 DRG1 ISOC2 NDST2 MAMSTR CDO1 NOTCH3
MTHFD2 DCP1B ESR2 KLF11 PRKCA ICAM3 DAB2 IFNAR1 CEP112 FAM171B RUMY2 SELENOV OR51B5 GPKOW MINDY3 WASHC4 SAMD15 MBLAC1 CMTR2 BCAS4 LIN28B COL8A2 KIAA0930 HSPG2 SARS1
RALGPS2 SDE2 FBF1 LIX1L MAGEF1 IGSF22 BRPF1 ICA1 DEDD2 MALAT1 COL20A1 F11R ERBB2 LRRC8B N4BP2L1 JKAMP MIR628 HHAT PDZD9 AUP1 CTHRC1 EP300 PLD4 ALK ENTREP3
SERPINB9 MFSD11 SEPTIN7P2 PRMT3 RECQL5 MLXIP TAFA3 PPP1R3F EEFSEC PALM3 SAAL1 CYB5R3 PIP4K2B FBXL19 LOC100499484 NOP16 ERLEC1 PRKACA GPR153 KIFBP CHTOP SEPHS2 PHKG2 MIR1909 NRN1L
RNF170 RUNX1 ALDOC PPP2R3B SLC18A1 HOXB8 LRRC4C MIR1234 FANK1 MIGA2 C20orf96 CDK2AP1 NDUFA8 RPP25L MIF SCAF11 BPGM PIK3R2 KAT7 RFWD3 SDHAF2 PSMB5 HIP1R MIR4767 MTFR1
CPEB4 FBXW7 CRADD NFATC3 KCTD15 COMMD4 NMI F7 RAB1A EIF1AY LMAN1 SF3B3 SAP130 COL21A1 PHKB BAG5 RWDD1 NT5C MRPS14 MIR3925 COX16 FADS2 ICMT GPHRA RNASEH2C
LRRC71 EML3 GPD2 CFAP418 MIEN1 SDHD HECW2 GPR155 LOC100289495 PLEKHG2 CD80 MYORG SETD4 AGTRAP BORCS7 LCN12 OSGEP NUP107 KLHL25 SPOUT1 RTRAF N4BP2L2-IT2 GSTZ1 KRT19 MIR3939
C14orf93 MRPS9 RSPO2 LY6E-DT PMAIP1 PEX39 NEGR1 LSM12 FLJ45079 GYS1 AAGAB RLIM RPAP2 NPTN EARS2 DDX19B CXCL3 EIF3I MLKL SBK2 MIR4505 CD19 IMPA1 ROBO2 RFESD
FBXL4 NACAD MPDU1 MFAP3 SCAF8 RPL41 LINC00472 MAPK11 HLA-L ALX1 POU2F2 DUSP6 NAP1L4 CDC25A EGOT SCRN1 NALF2 CNIH1 NSDHL CHCT1 PRKAB1 GRK6 CALHM3 DNAJC14 CPNE7
SAMSN1 MIR4761 HAT1 NT5C3A LRP10 LZIC ATP6V0C CAV2 PLEKHG1 DDX23 SGCB NUDC DDX20 LOX GPR83 PPP4R4 HPN CCNL1 H2BC7 NDRG3 RMND5B FTO PRKAA1 SGMS1 IFI27
CD22 RAB8A EIF5A PAPSS1 RBM6 GOSR1 CYP3A43 MARCKSL1 ABCA2 KCNK5 SEPTIN2 SLC66A3 MYO1F MCMDC2 SNORD139 RBM19 SEC61A2 FOXJ1 CCDC142 HEATR1 ELP5 POU6F1 EZH2 MIX23 COG7
MRPL52 CRABP2 RND2 CDIP1 SLC12A5 INF2 NFS1 ATOSB MAGED1 NCBP1 MIR1204 CFAP298 CYB5R5 RABAC1 MIR211 MYBL1 NR1I3 RAP1GDS1 DNAJC21 KLF12 MIR26A2 PRKCE S100A11 SCARNA13 DYNLL1
KRT16 LOC389332 DHX32 AKR1A1 IKBKB GLRX3 EIF4EBP3 RICTOR DHRS13 EDRF1 FGF22 NUP43 MIR20A LPL DDB2 CKB HMOX2 ALOXE3 KPNA1 OTX1 DNASE1L1 FXYD7 COL8A1 HOXC4 CFAP410
CDYL2 CLEC4GP1 GPBP1L1 SETD5 JRK GSTO2 CNRIP1 NME7 SFT2D2 LNX2 APOO CDIN1 RIGI MRPL38 MIR4720 DDO CKS2 H1-9P ANAPC1 MRPS16 KTN1-AS1 KATNA1 BAIAP2L1 RPL23 H3C6

Link: http://www.ncbi.nlm.nih.gov/gene/5993
